Structure: rostral cerebellar tract
Species: Danio rerio
Database: Alliance of Genome Resources curated wild-type expression
Description: CNS white matter comprised of the rostral mesencephalo-cerebellar and caudal mesencephalo-cerebellar tracts. From Neuroanatomy of the Zebrafish Brain.
Identifier: ZFA:0000643
Synonyms: anterior cerebellar tract; tractus cerebellaris anterior
Parent terms: is a white matter; part of cerebellum
Aspect: zebrafish anatomy

Genes expressed here (3):
- ghsra (growth hormone secretagogue receptor a): (Adult, RNA in situ) PMID:20138234
- ghsrb (growth hormone secretagogue receptor b): (Adult, RNA in situ) PMID:20138234
- mpz (myelin protein zero): (Adult, immunohistochemistry) PMID:21452240
